Gene set: Amelogenesis Imperfecta
Species: Homo sapiens
Database: Harmonizome dataset DisGeNET Gene-Disease Associations
Description: A dental enamel hypoplasia characterized by abnormal enamel formation. (Human Disease Ontology, DOID_2187)
Link: https://www.disgenet.org/browser/0/1/0/C0002452
Set type: disease
Association: gene-disease associations curated from genetic association studies
Measurement: genetic association by data aggregation from genome-wide association and other genetic association studies

Genes (87):
- CYP2D7 (cytochrome P450 family 2 subfamily D member 7 (gene/pseudogene))
- AMBN (ameloblastin)
- HPX (hemopexin)
- AMELX (amelogenin X-linked)
- HTN1 (histatin 1)
- SLC24A4 (solute carrier family 24 member 4)
- SLC24A3 (solute carrier family 24 member 3)
- ODAPH (odontogenesis associated phosphoprotein)
- CACNB2 (calcium voltage-gated channel auxiliary subunit beta 2)
- MYD88 (MYD88 innate immune signal transduction adaptor)
- LAMC2 (laminin subunit gamma 2)
- TP63 (tumor protein p63)
- YY1 (YY1 transcription factor)
- EGFR (epidermal growth factor receptor)
- DSP (desmoplakin)
- LAMA3 (laminin subunit alpha 3)
- KLK4 (kallikrein related peptidase 4)
- COL17A1 (collagen type XVII alpha 1 chain)
- STIM1 (stromal interaction molecule 1)
- CACNA2D1 (calcium voltage-gated channel auxiliary subunit alpha2delta 1)
- CSNK1G3 (casein kinase 1 gamma 3)
- SACK1H (scaffolding CK1 anchoring protein H)
- LAMB3 (laminin subunit beta 3)
- COL1A2 (collagen type I alpha 2 chain)
- CTLA4 (cytotoxic T-lymphocyte associated protein 4)
- CSNK1D (casein kinase 1 delta)
- PRKAR1A (protein kinase cAMP-dependent type I regulatory subunit alpha)
- KCNJ1 (potassium inwardly rectifying channel subfamily J member 1)
- ACTB (actin beta)
- UVRAG (UV radiation resistance associated)
- MSX2 (msh homeobox 2)
- CYP2D6 (cytochrome P450 family 2 subfamily D member 6 (gene/pseudogene))
- GH1 (growth hormone 1)
- ARHGAP6 (Rho GTPase activating protein 6)
- PEX26 (peroxisomal biogenesis factor 26)
- ITGB6 (integrin subunit beta 6)
- KCND3 (potassium voltage-gated channel subfamily D member 3)
- DLX3 (distal-less homeobox 3)
- PEX1 (peroxisomal biogenesis factor 1)
- WDR72 (WD repeat domain 72)
- SLC13A5 (solute carrier family 13 member 5)
- CACNA1C (calcium voltage-gated channel subunit alpha1 C)
- GPR68 (G protein-coupled receptor 68)
- TMEM165 (transmembrane protein 165)
- LTBP3 (latent transforming growth factor beta binding protein 3)
- TBXT (T-box transcription factor T)
- AMELY (amelogenin Y-linked)
- RELT (RELT TNF receptor)
- DSPP (dentin sialophosphoprotein)
- KCNE1 (potassium voltage-gated channel subfamily E regulatory subunit 1)
- DPP6 (dipeptidyl peptidase like 6)
- IFNG (interferon gamma)
- ORAI1 (ORAI calcium release-activated calcium modulator 1)
- CKAP4 (cytoskeleton associated protein 4)
- NHS (NHS actin remodeling regulator)
- BMP4 (bone morphogenetic protein 4)
- CSNK1G2 (casein kinase 1 gamma 2)
- DNAJC21 (DnaJ heat shock protein family (Hsp40) member C21)
- CRX (cone-rod homeobox)
- MMP25 (matrix metallopeptidase 25)
- DDIT3 (DNA damage inducible transcript 3)
- HEXIM1 (HEXIM P-TEFb complex subunit 1)
- SCN5A (sodium voltage-gated channel alpha subunit 5)
- CNNM4 (cyclin and CBS domain divalent metal cation transport mediator 4)
- PRKCE (protein kinase C epsilon)
- TUFT1 (tuftelin 1)
- TBX21 (T-box transcription factor 21)
- ACP4 (acid phosphatase 4)
- MMP20 (matrix metallopeptidase 20)
- RPE65 (retinoid isomerohydrolase RPE65)
- KCNJ8 (potassium inwardly rectifying channel subfamily J member 8)
- FAM20A (FAM20A golgi associated secretory pathway pseudokinase)
- ROGDI (rogdi atypical leucine zipper)
- ITGB4 (integrin subunit beta 4)
- TLR4 (toll like receptor 4)
- ENAM (enamelin)
- ADAM10 (ADAM metallopeptidase domain 10)
- CLDN19 (claudin 19)
- FAM20C (FAM20C golgi associated secretory pathway kinase)
- NMT1 (N-myristoyltransferase 1)
- SCN1B (sodium voltage-gated channel beta subunit 1)
- AMTN (amelotin)
- RPGR (retinitis pigmentosa GTPase regulator)
- SLC10A7 (solute carrier family 10 member 7)
- SLC17A5 (solute carrier family 17 member 5)
- CLDN16 (claudin 16)
- IL2 (interleukin 2)
